Organism: Mus musculus
Source: Gene Ontology annotations
Aspect: biological process
Evidence codes: IMP mutant phenotype; TAS traceable author statement

Genes annotated directly (5):
- Hey2 (hairy/enhancer-of-split related with YRPW motif 2): acts upstream of or within, IMP (occurs in coronary artery) PMID:20619341
- Notch1 (notch 1): involved in, IMP PMID:21311046
- Pbrm1 (polybromo 1): involved in, TAS PMID:20299672
- Smad6 (SMAD family member 6): involved in, TAS PMID:20299672
- Vegfa (vascular endothelial growth factor A): involved in, IMP PMID:18093989

GO term: cardiac vascular smooth muscle cell development
The process whose specific outcome is the progression of a cardiac vascular smooth muscle cell over time, from its formation to the mature state.
Identifier: GO:0060948
Synonyms: heart vascular smooth muscle cell development
Parent terms: is a cardiac cell development; is a vascular associated smooth muscle cell development; part of cardiac vascular smooth muscle cell differentiation
